Organism: Schizosaccharomyces pombe
Source: PomBase single-locus phenotype annotations (part 1 of 2)

Genes whose perturbation gives this phenotype (631):
- aah3: aah3delta (deletion, cell growth assay) PMID:37787768
- aat1: aat1delta (deletion, cell growth assay) PMID:37787768
- abc1: abc1delta (deletion, cell growth assay) PMID:37787768
- abc2: abc2delta (deletion, cell growth assay) PMID:37787768
- abo2: abo2delta (deletion, cell growth assay) PMID:37787768
- abp1: abp1delta (deletion, cell growth assay) PMID:37787768
- acb1: acb1delta (deletion, cell growth assay) PMID:37787768
- acl1: acl1delta (deletion, cell growth assay) PMID:37787768
- acl4: acl4delta (deletion, cell growth assay) PMID:37787768
- acp1: acp1delta (deletion, cell growth assay) PMID:37787768
- acp2 (F-actin-capping protein beta subunit acp2): acp2delta (deletion, cell growth assay) PMID:37787768
- ada1: ada1delta (deletion, cell growth assay) PMID:37787768
- ade9: ade9delta (deletion, cell growth assay) PMID:37787768
- adl1: adl1delta (deletion, cell growth assay) PMID:37787768
- adn2: adn2delta (deletion, cell growth assay) PMID:37787768
- ahk1: ahk1delta (deletion, cell growth assay) PMID:37787768
- aif1: aif1delta (deletion, cell growth assay) PMID:37787768
- akr1: akr1delta (deletion, cell growth assay) PMID:37787768
- akr7: akr7delta (deletion, cell growth assay) PMID:37787768
- alb1: alb1delta (deletion, cell growth assay) PMID:37787768
- alg9: alg9delta (deletion, cell growth assay) PMID:37787768
- aly1: aly1delta (deletion, cell growth assay) PMID:37787768
- amf1: amf1delta (deletion, cell growth assay) PMID:37787768
- amk2: amk2delta (deletion, cell growth assay) PMID:37787768
- ams1: ams1delta (deletion, cell growth assay) PMID:37787768
- ank1: ank1delta (deletion, cell growth assay) PMID:37787768
- any2: any2delta (deletion, cell growth assay) PMID:37787768
- apl1 (AP-2 adaptor complex subunit Apl1): apl1delta (deletion, cell growth assay) PMID:37787768
- apl3: apl3delta (deletion, cell growth assay) PMID:37787768
- apm4 (AP-2 adaptor complex subunit Apm4): apm4delta (deletion, cell growth assay) PMID:37787768
- apn2: apn2delta (deletion, cell growth assay) PMID:37787768
- aps1: aps1delta (deletion, cell growth assay) PMID:37787768
- apt1: apt1delta (deletion, cell growth assay) PMID:37787768
- arf6: arf6delta (deletion, cell growth assay) PMID:37787768
- arg3: arg3delta (deletion, cell growth assay) PMID:37787768
- arg41: arg41delta (deletion, cell growth assay) PMID:37787768
- arp8: arp8delta (deletion, cell growth assay) PMID:37787768
- asc1 (methionyl and glutamyl-tRNA synthetase cofactor): asc1delta (deletion, cell growth assay) PMID:37787768
- asl1: asl1delta (deletion, cell growth assay) PMID:37787768
- asn2: asn2delta (deletion, cell growth assay) PMID:37787768
- atd2: atd2delta (deletion, cell growth assay) PMID:37787768
- atd3: atd3delta (deletion, cell growth assay) PMID:37787768
- atf31: atf31delta (deletion, cell growth assay) PMID:37787768
- atg22: atg22delta (deletion, cell growth assay) PMID:37787768
- atg43: atg43delta (deletion, cell growth assay) PMID:37787768
- atp15: atp15delta (deletion, cell growth assay) PMID:37787768
- atp2: atp2delta (deletion, cell growth assay) PMID:37787768
- avt3: avt3delta (deletion, cell growth assay) PMID:37787768
- bag101 (BAG family molecular chaperone regulator Bag101): bag101delta (deletion, cell growth assay) PMID:37787768
- bit61: bit61delta (deletion, cell growth assay) PMID:37787768
- bqt3: bqt3delta (deletion, cell growth assay) PMID:37787768
- brc1 (BRCT domain protein Brc1): brc1delta (deletion, cell growth assay) PMID:37787768
- brl2 (histone H2B-K119 ubiquitin ligase complex (HULC) subunit, ubiquitin-protein ligase E3 Brl2): brl2delta (deletion, cell growth assay) PMID:37787768
- bst1 (GPI inositol deacylase): bst1delta (deletion, cell growth assay) PMID:37787768
- btb2: btb2delta (deletion, cell growth assay) PMID:37787768
- bud6: bud6delta (deletion, cell growth assay) PMID:37787768
- byr3: byr3delta (deletion, cell growth assay) PMID:37787768
- bzz1 (diacylglycerol-binding protein Bzz1): bzz1delta (deletion, cell growth assay) PMID:37787768
- cat1: cat1delta (deletion, cell growth assay) PMID:37787768
- cbf12: cbf12delta (deletion, cell growth assay) PMID:37787768
- cbh1: cbh1delta (deletion, cell growth assay) PMID:37787768
- cbm1: cbm1delta (deletion, cell growth assay) PMID:37787768
- cbp1: cbp1delta (deletion, cell growth assay) PMID:37787768
- cbp6: cbp6delta (deletion, cell growth assay) PMID:37787768
- cbp7 (protein Cbp7): cbp7delta (deletion, cell growth assay) PMID:37787768
- cbs2: cbs2delta (deletion, cell growth assay) PMID:37787768
- cce1: cce1delta (deletion, cell growth assay) PMID:37787768
- ccs1 (superoxide dismutase Cu chaperone Ccs1): ccs1delta (deletion, cell growth assay) PMID:37787768
- chp1: chp1delta (deletion, cell growth assay) PMID:37787768
- chs1: chs1delta (deletion, cell growth assay) PMID:37787768
- cip2: cip2delta (deletion, cell growth assay) PMID:37787768
- cir2: cir2delta (deletion, cell growth assay) PMID:37787768
- cis4: cis4delta (deletion, cell growth assay) PMID:37787768
- cit1: cit1delta (deletion, cell growth assay) PMID:37787768
- ckb2: ckb2delta (deletion, cell growth assay) PMID:37787768
- cki1: cki1delta (deletion, cell growth assay) PMID:37787768
- clg1: clg1delta (deletion, cell growth assay) PMID:37787768
- clr1: clr1delta (deletion, cell growth assay) PMID:37787768
- clr2 (SHREC complex subunit Clr2): clr2delta (deletion, cell growth assay) PMID:37787768
- clr4: clr4delta (deletion, cell growth assay) PMID:37787768
- clu1: clu1delta (deletion, cell growth assay) PMID:37787768
- cmp7: cmp7delta (deletion, cell growth assay) PMID:37787768
- cnt5: cnt5delta (deletion, cell growth assay) PMID:37787768
- coa4: coa4delta (deletion, cell growth assay) PMID:37787768
- cox19: cox19delta (deletion, cell growth assay) PMID:37787768
- cox6: cox6delta (deletion, cell growth assay) PMID:37787768
- cox8: cox8delta (deletion, cell growth assay) PMID:37787768
- cph1: cph1delta (deletion, cell growth assay) PMID:37787768
- cpn1: cpn1delta (deletion, cell growth assay) PMID:37787768
- cps3: cps3delta (deletion, cell growth assay) PMID:37787768
- cqd1: cqd1delta (deletion, cell growth assay) PMID:37787768
- crn1 (coronin Crn1): crn1delta (deletion, cell growth assay) PMID:37787768
- csk1: csk1delta (deletion, cell growth assay) PMID:37787768
- csn4: csn4delta (deletion, cell growth assay) PMID:37787768
- csx1: csx1delta (deletion, cell growth assay) PMID:37787768
- cta4: cta4delta (deletion, cell growth assay) PMID:37787768
- ctf8: ctf8delta (deletion, cell growth assay) PMID:37787768
- cti1: cti1delta (deletion, cell growth assay) PMID:37787768
- cti6: cti6delta (deletion, cell growth assay) PMID:37787768
- ctr1: ctr1delta (deletion, cell growth assay) PMID:37787768
- ctu2: ctu2delta (deletion, cell growth assay) PMID:37787768
- cwf11 (protein Cwf11): cwf11delta (deletion, cell growth assay) PMID:37787768
- cwf18: cwf18delta (deletion, cell growth assay) PMID:37787768
- cwf19 (protein Cwf19): cwf19delta (deletion, cell growth assay) PMID:37787768
- cwf21 (protein Cwf21): cwf21delta (deletion, cell growth assay) PMID:37787768
- cyp7: cyp7delta (deletion, cell growth assay) PMID:37787768
- cyp8: cyp8delta (deletion, cell growth assay) PMID:37787768
- dal2: dal2delta (deletion, cell growth assay) PMID:37787768
- dal81: dal81delta (deletion, cell growth assay) PMID:37787768
- dbl2: dbl2delta (deletion, cell growth assay) PMID:37787768
- dbl8: dbl8delta (deletion, cell growth assay) PMID:37787768
- dbp3: dbp3delta (deletion, cell growth assay) PMID:37787768
- dca7: dca7delta (deletion, cell growth assay) PMID:37787768
- dcd1: dcd1delta (deletion, cell growth assay) PMID:37787768
- dcn1: dcn1delta (deletion, cell growth assay) PMID:37787768
- dcw1: dcw1delta (deletion, cell growth assay) PMID:37787768
- dep1: dep1delta (deletion, cell growth assay) PMID:37787768
- dfg501: dfg501delta (deletion, cell growth assay) PMID:37787768
- dfg502: dfg502delta (deletion, cell growth assay) PMID:37787768
- dgc1: dgc1delta (deletion, cell growth assay) PMID:37787768
- dhc1 (dynein heavy chain, minus-end directed microtubule motor Dhc1): dhc1delta (deletion, cell growth assay) PMID:37787768
- din1: din1delta (deletion, cell growth assay) PMID:37787768
- dip1: dip1delta (deletion, cell growth assay) PMID:37787768
- dlc1: dlc1delta (deletion, cell growth assay) PMID:37787768
- dld2: dld2delta (deletion, cell growth assay) PMID:37787768
- dnf2: dnf2delta (deletion, cell growth assay) PMID:37787768
- dni1: dni1delta (deletion, cell growth assay) PMID:37787768
- doa10: doa10delta (deletion, cell growth assay) PMID:37787768
- dop1: dop1delta (deletion, cell growth assay) PMID:37787768
- dpb4: dpb4delta (deletion, cell growth assay) PMID:37787768
- dph7: dph7delta (deletion, cell growth assay) PMID:37787768
- dpp2: dpp2delta (deletion, cell growth assay) PMID:37787768
- dre4: dre4delta (deletion, cell growth assay) PMID:37787768
- dri1: dri1delta (deletion, cell growth assay) PMID:37787768
- dsc3: dsc3delta (deletion, cell growth assay) PMID:37787768
- eap1: eap1delta (deletion, cell growth assay) PMID:37787768
- ebs1: esl1delta (deletion, cell growth assay) PMID:37787768
- ect1: ect1delta (deletion, cell growth assay) PMID:37787768
- edc3: edc3delta (deletion, cell growth assay) PMID:37787768
- efm2: efm2delta (deletion, cell growth assay) PMID:37787768
- efm6: efm6delta (deletion, cell growth assay) PMID:37787768
- eft201: eft201delta (deletion, cell growth assay) PMID:37787768
- eft202: eft202delta (deletion, cell growth assay) PMID:37787768
- eif21: eif21delta (deletion, cell growth assay) PMID:37787768
- elg1: elg1delta (deletion, cell growth assay) PMID:37787768
- emp24: emp24delta (deletion, cell growth assay) PMID:37787768
- emp46: emp43delta (deletion, cell growth assay) PMID:37787768
- emp70: emp70delta (deletion, cell growth assay) PMID:37787768
- end3: end3delta (deletion, cell growth assay) PMID:37787768
- erg32: erg32delta (deletion, cell growth assay) PMID:37787768
- esc1: esc1delta (deletion, cell growth assay) PMID:37787768
- est1: est1delta (deletion, cell growth assay) PMID:37787768
- etf2: etf2delta (deletion, cell growth assay) PMID:37787768
- fan1: fan1delta (deletion, cell growth assay) PMID:37787768
- fig4: fig4delta (deletion, cell growth assay) PMID:37787768
- frp1: frp1delta (deletion, cell growth assay) PMID:37787768
- fyv4: fyv4delta (deletion, cell growth assay) PMID:37787768
- gas4: gas4delta (deletion, cell growth assay) PMID:37787768
- gas5: gas5delta (deletion, cell growth assay) PMID:37787768
- gcs2: gcs2delta (deletion, cell growth assay) PMID:37787768
- gef2: gef2delta (deletion, cell growth assay) PMID:37787768
- ght5: ght5delta (deletion, cell growth assay) PMID:37787768
- gir2: gir2delta (deletion, cell growth assay) PMID:37787768
- glm1: glm1delta (deletion, cell growth assay) PMID:37787768
- glo2: glo2delta (deletion, cell growth assay) PMID:37787768
- glt1: glt1delta (deletion, cell growth assay) PMID:37787768
- gmf1: gmf1delta (deletion, cell growth assay) PMID:37787768
- gms1: gms1delta (deletion, cell growth assay) PMID:37787768
- gms2: gms2delta (deletion, cell growth assay) PMID:37787768
- gor1: gor1delta (deletion, cell growth assay) PMID:37787768
- gto1: gto1delta (deletion, cell growth assay) PMID:37787768
- gud1: gud1delta (deletion, cell growth assay) PMID:37787768
- guf1: guf1delta (deletion, cell growth assay) PMID:37787768
- gyp3: gyp3delta (deletion, cell growth assay) PMID:37787768
- hac1: hac1delta (deletion, cell growth assay) PMID:37787768
- hal4: hal4delta (deletion, cell growth assay) PMID:37787768
- ham1: ham1delta (deletion, cell growth assay) PMID:37787768
- hap2: hap2delta (deletion, cell growth assay) PMID:37787768
- hba1: hba1delta (deletion, cell growth assay) PMID:37787768
- hem2: hem2delta (deletion, cell growth assay) PMID:37787768
- hem25: hem25delta (deletion, cell growth assay) PMID:37787768
- hem3: hem3delta (deletion, cell growth assay) PMID:37787768
- hhf1: hhf1delta (deletion, cell growth assay) PMID:37787768
- hhf3: hhf3delta (deletion, cell growth assay) PMID:37787768
- hht1: hht1delta (deletion, cell growth assay) PMID:37787768
- hhy1: hhy1delta (deletion, cell growth assay) PMID:37787768
- hot13: hot13delta (deletion, cell growth assay) PMID:37787768
- hot15: hot15delta (deletion, cell growth assay) PMID:37787768
- hpz2: hpz2delta (deletion, cell growth assay) PMID:37787768
- hrd3 (HRD ubiquitin ligase complex subunit): hrd3delta (deletion, cell growth assay) PMID:37787768
- hri2: hri2delta (deletion, cell growth assay) PMID:37787768
- hrp1: hrp1delta (deletion, cell growth assay) PMID:37787768
- hrp3: hrp3delta (deletion, cell growth assay) PMID:37787768
- hrr1: hrr1delta (deletion, cell growth assay) PMID:37787768
- hsr1: hsr1delta (deletion, cell growth assay) PMID:37787768
- htr11: htr11delta (deletion, cell growth assay) PMID:37787768
- htr12: htr12delta (deletion, cell growth assay) PMID:37787768
- hua1: hua1delta (deletion, cell growth assay) PMID:37787768
- hut1: hut1delta (deletion, cell growth assay) PMID:37787768
- iec1: iec1delta (deletion, cell growth assay) PMID:37787768
- iec3: iec3delta (deletion, cell growth assay) PMID:37787768
- iec5: iec5delta (deletion, cell growth assay) PMID:37787768
- ies2: ies2delta (deletion, cell growth assay) PMID:37787768
- ies4: ies4delta (deletion, cell growth assay) PMID:37787768
- ies6: ies6delta (deletion, cell growth assay) PMID:37787768
- ilv6 (acetolactate synthase regulatory subunit Ilv6): ilv6delta (deletion, cell growth assay) PMID:37787768
- ime4: ime4delta (deletion, cell growth assay) PMID:37787768
- imt3: imt3delta (deletion, cell growth assay) PMID:37787768
- int6: int6delta (deletion, cell growth assay) PMID:37787768
- iqw1: iqw1delta (deletion, cell growth assay) PMID:37787768
- irc3: irc3delta (deletion, cell growth assay) PMID:37787768
- isp5: isp5delta (deletion, cell growth assay) PMID:37787768
- isp7: isp7delta (deletion, cell growth assay) PMID:37787768
- iss10: iss10delta (deletion, cell growth assay) PMID:37787768
- iss9: iss9delta (deletion, cell growth assay) PMID:37787768
- iwr1: iwr1delta (deletion, cell growth assay) PMID:37787768
- kap123: kap123delta (deletion, cell growth assay) PMID:37787768
- klp8: klp8delta (deletion, cell growth assay) PMID:37787768
- knh2: knh2delta (deletion, cell growth assay) PMID:37787768
- lcp1: lcp1delta (deletion, cell growth assay) PMID:37787768
- lem2: lem2delta (deletion, cell growth assay) PMID:37787768
- leo1: leo1delta (deletion, cell growth assay) PMID:37787768
- lin1: lin1delta (deletion, cell growth assay) PMID:37787768
- llp1: llp1delta (deletion, cell growth assay) PMID:37787768
- lsb5: lsb5delta (deletion, cell growth assay) PMID:37787768
- ltv1: ltv1delta (deletion, cell growth assay) PMID:37787768
- mag1: mag1delta (deletion, cell growth assay) PMID:37787768
- mak3: mak3delta (deletion, cell growth assay) PMID:37787768
- mal3: mal3delta (deletion, cell growth assay) PMID:37787768
- mam1: mam1delta (deletion, cell growth assay) PMID:37787768
- mas5: mas5delta (deletion, cell growth assay) PMID:37787768
- mca1: mca1delta (deletion, cell growth assay) PMID:37787768
- mde5: mde5delta (deletion, cell growth assay) PMID:37787768
- mde7: mde7delta (deletion, cell growth assay) PMID:37787768
- mdh1 (malate dehydrogenase): mdh1delta (deletion, cell growth assay) PMID:37787768
- med13: med13delta (deletion, cell growth assay) PMID:37787768
- mei2: mei2delta (deletion, cell growth assay) PMID:37787768
- mep33: mep33delta (deletion, cell growth assay) PMID:37787768
- mfm1: mfm1delta (deletion, cell growth assay) PMID:37787768
- mid2: mid2delta (deletion, cell growth assay) PMID:37787768
- mis20: mis20delta (deletion, cell growth assay) PMID:37787768
- mni1 (protein mni1): mni1delta (deletion, cell growth assay) PMID:37787768
- mns1: mns1delta (deletion, cell growth assay) PMID:37787768
- moc3: moc3delta (deletion, cell growth assay) PMID:37787768
- mot2 (CCR4-Not complex subunit Mot2): mot2delta (deletion, cell growth assay) PMID:37787768
- mpn1: mpn1delta (deletion, cell growth assay) PMID:37787768
- mrm2: mrm2delta (deletion, cell growth assay) PMID:37787768
- mrt4: mrt4delta (deletion, cell growth assay) PMID:37787768
- msn5: msn5delta (deletion, cell growth assay) PMID:37787768
- mta1: mta1delta (deletion, cell growth assay) PMID:37787768
- mto1: mto1delta (deletion, cell growth assay) PMID:37787768
- mug106: mug106delta (deletion, cell growth assay) PMID:37787768
- mug128: mug128delta (deletion, cell growth assay) PMID:37787768
- mug130: mug130delta (deletion, cell growth assay) PMID:37787768
- mug137: mug137delta (deletion, cell growth assay) PMID:37787768
- mug146: mug146delta (deletion, cell growth assay) PMID:37787768
- mug157: mug157delta (deletion, cell growth assay) PMID:37787768
- mug166: mug166delta (deletion, cell growth assay) PMID:37787768
- mug170: mug170delta (deletion, cell growth assay) PMID:37787768
- mug33: mug33delta (deletion, cell growth assay) PMID:37787768
- mug35: mug35delta (deletion, cell growth assay) PMID:37787768
- mug4: mug4delta (deletion, cell growth assay) PMID:37787768
- mug64: mug64delta (deletion, cell growth assay) PMID:37787768
- mug9: gsr2delta (deletion, cell growth assay) PMID:37787768
- mxr1: mxr1delta (deletion, cell growth assay) PMID:37787768
- myo1: myo1delta (deletion, cell growth assay) PMID:37787768
- myo51: myo51delta (deletion, cell growth assay) PMID:37787768
- myo52: myo52delta (deletion, cell growth assay) PMID:37787768
- naa20: naa20delta (deletion, cell growth assay) PMID:37787768
- naa30 (NatC N-acetyltransferase complex catalytic subunit Naa30): naa30delta (deletion, cell growth assay) PMID:37787768
- naa35: naa35delta (deletion, cell growth assay) PMID:37787768
- naa38: naa38delta (deletion, cell growth assay) PMID:37787768
- naa40: naa40delta (deletion, cell growth assay) PMID:37787768
- naa50: naa50delta (deletion, cell growth assay) PMID:37787768
- nab3: nab3delta (deletion, cell growth assay) PMID:37787768
- nat1: nat1delta (deletion, cell growth assay) PMID:37787768
- ndi1: ndi1delta (deletion, cell growth assay) PMID:37787768
- neo1: neo1delta (deletion, cell growth assay) PMID:37787768
- new14: new14delta (deletion, cell growth assay) PMID:37787768
- nht1: nht1delta (deletion, cell growth assay) PMID:37787768
- nmd5: nmd5delta (deletion, cell growth assay) PMID:37787768
- not2: not2delta (deletion, cell growth assay) PMID:37787768
- not3: not3delta (deletion, cell growth assay) PMID:37787768
- nrd1 (RNA-binding protein Nrd1): nrd1delta (deletion, cell growth assay) PMID:37787768
- nrg1: nrg1delta (deletion, cell growth assay) PMID:37787768
- nrm1 (protein nrm1): nrm1delta (deletion, cell growth assay) PMID:37787768
- nse5: nse5delta (deletion, cell growth assay) PMID:37787768
- nth1: nth1delta (deletion, cell growth assay) PMID:37787768
- nto1: nto1delta (deletion, cell growth assay) PMID:37787768
- nud3: nud3delta (deletion, cell growth assay) PMID:37787768
- nup184: nup184delta (deletion, cell growth assay) PMID:37787768
- nup37: nup37delta (deletion, cell growth assay) PMID:37787768
- nxt3: nxt3delta (deletion, cell growth assay) PMID:37787768
- oaa1: oaa1delta (deletion, cell growth assay) PMID:37787768
- oac1: oac1delta (deletion, cell growth assay) PMID:37787768
- oca3: oca3delta (deletion, cell growth assay) PMID:37787768
- omh3: omh3delta (deletion, cell growth assay) PMID:37787768
- opt3: opt3delta (deletion, cell growth assay) PMID:37787768
- osh2: osh2delta (deletion, cell growth assay) PMID:37787768
- osh41: osh41delta (deletion, cell growth assay) PMID:37787768
- otu2: otu2delta (deletion, cell growth assay) PMID:37787768
- oxr1: oxr1delta (deletion, cell growth assay) PMID:37787768
- pab2: pab2delta (deletion, cell growth assay) PMID:37787768
- paf1: paf1delta (deletion, cell growth assay) PMID:37787768
- pan1 (actin cortical patch component protein PanI): pan1delta (deletion, cell growth assay) PMID:37787768
- pcf2: pcf2delta (deletion, cell growth assay) PMID:37787768
- pcf3: pcf3delta (deletion, cell growth assay) PMID:37787768
- pcs60: pcs60delta (deletion, cell growth assay) PMID:37787768
- pdb1: pdb1delta (deletion, cell growth assay) PMID:37787768
- pdp3: pdp3delta (deletion, cell growth assay) PMID:37787768
- pdr1: pdr1delta (deletion, cell growth assay) PMID:37787768
- pdt1: pdt1delta (deletion, cell growth assay) PMID:37787768
- pet3: pet3delta (deletion, cell growth assay) PMID:37787768
- pet801 (mitochondrial carrier, S-adenosylmethionine): pet801delta (deletion, cell growth assay) PMID:37787768
- pet802: pet802delta (deletion, cell growth assay) PMID:37787768
- pfd1 (prefoldin subunit 1): pfd1delta (deletion, cell growth assay) PMID:37787768
- phb2: phb2delta (deletion, cell growth assay) PMID:37787768
- pho4: pho4delta (deletion, cell growth assay) PMID:37787768
- pho7: pho7delta (deletion, cell growth assay) PMID:37787768
- php2: php2delta (deletion, cell growth assay) PMID:37787768
- pht1: pht1delta (deletion, cell growth assay) PMID:37787768
- phx1: phx1delta (deletion, cell growth assay) PMID:37787768
- pin1: pin1delta (deletion, cell growth assay) PMID:37787768
- pku70: pku70delta (deletion, cell growth assay) PMID:37787768
- pku80: pku80delta (deletion, cell growth assay) PMID:37787768
- plc1: plc1delta (deletion, cell growth assay) PMID:37787768
- pli1: pli1delta (deletion, cell growth assay) PMID:37787768
- plp1: plp1delta (deletion, cell growth assay) PMID:37787768
- pls1: pls1delta (deletion, cell growth assay) PMID:37787768
- pmc1: pmc1delta (deletion, cell growth assay) PMID:37787768
- pmt1: pmt1delta (deletion, cell growth assay) PMID:37787768
- pnc1: pnc1delta (deletion, cell growth assay) PMID:37787768

Phenotype: increased cell population growth on lysine and proline nitrogen source
A vegetative cell population phenotype in which cell growth is increased relative to normal in a medium containing lysine and proline as the nitrogen sources.
Identifier: FYPO:0009094
Synonyms: increased vegetative cell growth on lysine and proline nitrogen source
Parent terms: is a increased vegetative cell population growth
